Organism: Mus musculus
Source: singleCellBase
Tissue: Kidney

Markers, PMID 30283141 (1):
Plvap

Markers, PMID 29622724 (2):
Kdr Nrp1

Markers, PMID 31118232 (1):
- Pecam1 (platelet/endothelial cell adhesion molecule 1)

Markers, PMID 31118232 (1):
- Pecam1 (platelet/endothelial cell adhesion molecule 1)

Markers, PMID 31754020 (2):
- Pecam1 (platelet/endothelial cell adhesion molecule 1)
- Podxl (podocalyxin-like)

Markers, PMID 32571916 (2):
Eln, Flt1

Markers, PMID 32673289 (2):
- Pecam1 (platelet/endothelial cell adhesion molecule 1)
- Zeb1 (zinc finger E-box binding homeobox 1)

Markers, PMID 32970632 (3):
- Lkpc1
- Tm4sf1 (transmembrane 4 superfamily member 1)
- Emcn (endomucin)

Markers, PMID 33197428 (1):
- Pecam1 (platelet/endothelial cell adhesion molecule 1)

Cell type: Endothelial cells, Kidney
Subtypes: Fenestrated endothelial cells; Endothelial, vascular, and descending loop of henle; Capillary endothelial cells
Papers: Single-cell transcriptomics of 20 Mouse organs creates a Tabula Muris | Single-cell transcriptomics of the Mouse kidney reveals potential cellular targets of kidney disease | Single cell analysis of the developing Mouse kidney provides deeper insight into marker gene expression and ligand-receptor crosstalk | Murine single-cell RNA-seq reveals cell-identity- and tissue-specific trajectories of aging | Cell profiling of mouse acute kidney injury reveals conserved cellular responses to injury
